# Leukoencephalopathy with vanishing white matter

Organism: Homo sapiens
Source: Enrichr library Rare Diseases AutoRIF Gene Lists
Set type: genes associated with a disease
Resource: https://amp.pharm.mssm.edu/geneshot/

Genes (107):
ABCD1, ABCD2, ACE, AHR, AIF1, AMN, APC, APCS, APOE, APP, AQP4, ARSA, ASPA, BAD, BAX, BCR, BDNF, CA1, CASP1, CASP3, CCL2, CCL20, CCL5, CCR2, CCR5,
CCR6, CCR7, CD14, CD19, CD1D, CD28, CD4, CD40, CD44, CD5, CD68, CD80, CD86, CSF1R, CSF3R, CXCL10, CXCL12, CXCR3, DARS2, EIF2B1, EIF2B2, EIF2B5, FAS, FOXP3, GAL,
GALC, GAN, GFAP, GJC2, GPI, HEBP1, HMOX1, HP, HTRA1, ICAM1, IL10, IL17A, IL17C, IL1B, IL27, IL6, ITGA4, KIT, KY, MARCO, MBP, MIP, MLC1, MMP9, MOG,
MPG, MSC, MTHFR, MTOR, MYD88, NFE2L2, NLRP3, NOS2, NOTCH3, OLIG2, PLP1, PML, POLE, POLG, POLR3A, POLR3B, PRKN, RAN, RANBP2, REN, RHO, RORC, SIRT1, STAT1, STAT3,
TBX21, TG, TGFB1, TLR2, TLR4, TNF, TUBB4A
